# precentral gyrus, right, superior lateral aspect of gyrus

Organism: Homo sapiens
Source: Harmonizome dataset Allen Brain Atlas Adult Human Brain Tissue Gene Expression Profiles
Set type: tissue
Association: gene-tissue associations by differential expression of gene across tissues
Measurement: gene expression by microarray

High expression (297):
GPR20, TFRC, SH2D1B, ETV4, MTCP1, SLC39A2, OVOL3, CYP2F1, DTL, LOC645181, GNA15, DUXAP10, LCP2, CSN1S1, SCN10A, WNT7A, THEMIS, GID4, PTF1A, EML6, LCN1, AGMAT, SPRY4, EVC, DMRT3,
CCDC9, ARHGAP25, TNNT3, RFPL3S, LINC00470, LOC100130811, HGF, ZBTB45, CHRNA9, CDK1, KRT14, MSL3B, TCERG1L, GLYATL2, LIMK1, RNF6, VCX3A, SPC24, PTPN14, LCE5A, ZC3H12D, MCMDC2, ADAMTS7, LGALS2, LAIR2,
LOC100128816, ADTRP, LRFN1, CCDC149, ZNF575, YOD1, ZNF425, CRACR2A, TPTE2P6, LINC00663, ALDH3A1, PHLDB2, LINC00545, CLPSL2, BORCS8-MEF2B, EFNA5, E2F2, GPR153, OR2A5, TCL1A, ABCG5, GAS2L3, SMYD2, BICDL2, NUTM2E,
MAST4, SH2D4A, SOX5, LOC100129831, STX1B, PIK3CG, LSM11, HES6, CRYGN, TMT1B, ADNP2, OR2L13, KCNA6, CENPF, ZNF648, DIO2, HAPLN3, TRMT10A, PCDHB7, NNT, C6orf120, TSPYL3, HLF, OSTN, ARHGAP11A,
RALB, LOC284072, PEX26, POU3F1, WASL, NPM3, LOC100130264, C11orf86, CDCA5, MPZ, LINC00839, RGR, CXCR3, ANKRD2, BCL2L2, ARMC5, ENSAP3, RNF113B, EVPL, TESPA1, CBLN2, DIO3, ATP8B1, POU3F3, PINX1,
R3HDM2, TLCD1, H4C13, PCDHB9, NPBWR2, TMOD2, BCAP29, TMEM213, REXO4, VWA2, FAM78A, SDK1, UBL4A, SOST, BMS1P12, H2AC1, TIGAR, OSBPL3, MRPL44, ANAPC1P1, G0S2, MTFMT, YAF2, HRK, SPATA31C1,
NRBF2, KCNK6, PIP5K1P1, KRT222, RBPMS2, TNIP3, MED31, SPATS2, CLPS, PRR34, KCNJ8, STXBP5, GPR27, UBE3B, NXPH2, WNT16, SYT7, TTC22, ABCC12, THY1, H4C11, ST3GAL1, DPY19L1, MRPS10, CIBAR1P2,
FLJ22184, CSAG3, TSFM, GRIK3, SLC13A5, NAPB, CFHR4, MUCL1, TIMM8A, RALBP1, GAST, ADRA2A, GPR31, PP12613, NANOS3, ZNF780B, OR2AK2, SIX6, PLAC8, IL7R, LYNX1, SYPL2, LOC200726, ABHD15, OR5C1,
ARHGAP11B, TPBG, NKD2, NYAP1, CIDEA, TUBA4B, TRPV3, BRI3BP, BASP1, HMGB3P30, ADAM23, STAC2, EAF2, HMGB3P24, PRCC, TNNT2, LSP1, DNAI2, CCDC73, TRAF3, PCDH1, OR1N2, KREMEN2, MKX, LBX1,
MAGEA5P, CCDC25, E2F3, CRYBG1, ZC3H7B, GATC, ACSL6, CRIPT, OR10A4, COL5A2, SPRED3, GFRA2, WNT6, CCBE1, H4C12, TRIB2, H4C6, PCDHAC2, ZBTB8OSP1, CHST7, FEM1B, INSL3, C7orf57, PDP1, CLSTN2,
AKR1E2, ELFN1, ZNF542P, UBQLNL, VTI1A, RASSF5, MKI67, GRM2, FMN1, CORO2B, VPS50, RILP, GJD4, PF4V1, MUC20, ADRA1B, SNAP91, TOMM40L, DNAJC11, OSBPL7, ETV5, TRMT10C, RNF11, SCN8A, SKIDA1,
MAGEA8, CTXN3, HMGA1, PFDN6, LINC00622, METTL21A, LOC494141, COL24A1, NSF, CNTFR, MCHR1, LRRC14, ASGR2, RAB3D, QTMAN, UBE2W, RBP2, NUCB1, DEFA5, MYO5BP2, LY6D, ADAMTS10

Low expression (690):
CALU LSM8 DHX9 TXNDC12 UBR2 ABHD10 SEC24B CCDC82 LINC02076 NXF5 CYP24A1 CD163 HLA-DRA IL20RB SOD2 NUP188 LOC100132356 FLNA ATP8B4 SRP72 PCED1A FBXO15 SNHG17 CYP2D7 MS4A6A
UNK TMEM214 SMC5 ZNF84 HLA-DPA1 EBI3 GCFC2 TMEM45A STGC3 SLC16A4 AP5S1 DNHD1 MYL12A ITGAM NUP160 SYK ELP6 PGGHG DOP1A NFKBID PM20D2 CT55 MYD88 NVL TMEM39A
HLA-DRB5 FUCA1 LINC02381 STAG3 NET1 BAALC-AS2 PIWIL4 TTC32 NAT9 ANG TCAM1P CDIPTOSP DOLK KRT38 PODN DDX60 SLC35A3 CD74 MYOD1 AIM2 CMTM2 PLAT ORC3 KRT18P55 POLA2
TNFRSF10C NOD1 DMTF1 CNNM3 FAAH2 NBEAL2 NBPF1 ZNF22 CYTH4 CDK5RAP2 CCDC142 DOLPP1 TIGD6 HLA-DMB POT1 XPNPEP3 ROPN1B TEX9 ZBTB11-AS1 PYCARD HLA-DMA TRIM63 PSMC3IP CYBB OR4X2
LOC100288798 CFB FANCC NEK9 GOLGA4 HLA-DRB4 QSOX2 FICD CD33 TTC31 OR8S1 DCAF15 ADORA3 FIRRM GATA6 MUTYH DHX57 CFLAR NUDT13 HLA-DRB1 CRNKL1 ALOX5 PEX1 C1QB GREB1L
FUT4 INTS2 GIMAP5 LHFPL7 MACROH2A1 B3GNT5 DCLRE1B MSH5 CD19 NFX1 ZFP2 LYVE1 ZNF345 NID1 NXF2 RNASE6 SMC4 PARVG PPP4R1 CERS2 RBM3 RPGRIP1 LCP1 SEL1L FADD
LINC00526 ZNF501 ZNF561 KHDC3L ANKRA2 SENP1 TAGAP ATF6B C22orf23 MYO1F OGFOD3 ZNF705D HNRNPC LOC254028 ZMYM1 PRRC1 TMEM80 PDE6D RIOK2 TMCO4 SCML1 SRSF6 USH1G DUS3L SLCO6A1
WDR49 SETD9 DHRS4L1 TBP OARD1 TXNRD3 ACCS CFAP126 RBM7 FMO2 ZP1 GPR34 ZBED3 ST7-AS1 ERICH6 ZNF185 GSTCD ARIH2OS IGSF6 RBCK1 AGPAT2 LOC100130357 LIMK2 AP2M1 ZFPL1
TRIM64EP GCN1 USP53 MCMBP MBD6 ZNF765 RCE1 TP53INP1 IL1B UGT2B28 TREM2 CETP LRCH2 SNHG7 IFRD2 RPLP0 HEATR6 RNASEH2A ATP1A1-AS1 TAS2R9 RAB27A NBR1 CFAP97 CLN3 CHI3L2
OR6C2 ALG10B ZNF207 UCKL1 RPL6 WFIKKN2 HNRNPK DMRT1 DCT ZNF2 CCDC62 ATP11C RUNX3 ZNF414 MED12 PAN3 LMF2 RCN3 VEGFD RPA1 MTHFD2L C8G SLFN11 TBX19 DDX11
METTL3 SOCS6 IRF5 DPH6 SCAPER C3 PTGFR PRO2012 IL6 GORASP1 UEVLD DRG2 HPS4 OLFML3 PODNL1 OR5A1 ARAP3 FCHSD2 TELO2 KLHL7 MARVELD1 OBSCN TMPRSS2 THSD4 CBFB
ZNF251 LINC00115 PDE12 PER3 TMED7 WDR53 RNF166 CHRNA5 TSGA10IP AK8 HLA-DPB1 MIF4GD GANC CTNNB1 SUSD3 TRAM1 HDAC6 KRT8P41 DMPK OR2B2 TRAIP EIF2A CENPQ BTD EPM2AIP1
LRRN4CL SLC25A35 TCF15 MIR17HG LOXHD1 RPLP1 CMTR2 ZC3H13 ZHX2 TMEM134 ERMARD SPNS3 NIBAN1 RNF114 DRC3 AGBL5 TRMO LOC649330 ZNF366 CCDC86 TINF2 TTC23 GIMAP6 LOC79160 SMDT1
EXOSC8 MAGEC3 CD68 ANAPC5 GLT8D1 PRM1 PSME2 LTC4S HPGDS TRIM50 OMD PRKAG1 ATAD2B BTG1 SUMF1 B4GALT1 SON MAS1L HLA-J PI15 PSMD9 DSE CRYL1 CHMP4C ETFBKMT
TMEM18 ENTR1P2 HLA-C HLA-DRB3 SNHG5 H2BC21 CYTL1 RRN3P2 DCAF16 MIMS2 DIS3L MYO7A FCRL6 MAP3K2 PPT1 ZNF649 MRPL43 MDM4 C2 LOC81691 PALB2 PCOLCE KRTAP5-4 RRP1B MIR4453HG
PLPP6 HAT1 NUTM2F CD14 KHNYN HAND1 P3H4 PELP1 RNF32-DT RNF185 ELP2 U2AF1 PKN1 MGP KCNQ1 PRSS30P TBCCD1 PTBP1 RWDD4 FAM90A1 ELF1 DHX29 RAD17 CATSPER4 SYVN1
SH3TC1 HNRNPF TDRD12 GLIDR TPRA1 ATOSA CEP135 RBM12B-AS1 CASC3 OR2M2 DDX5 SLC66A1 HLA-B HEBP1 ZSCAN30 PPFIA1 ATG9B USP40 ODR4 DEFB129 BORA DRAM2 SLC22A3 THSD7A TTK
VAMP8 SMA4 CLTCL1 LETM2 NCBP1 CLEC9A KIAA1328 FAM24B HAUS4 TMC4 HIPK1 ARFGAP3 METTL22 SEPSECS MSTO1 GFOD3P R3HCC1L LSMEM2 RIC8B EEF1A1P12 ANP32E FAM120B ZNF3 MATN2 LINC01061
DDX55 CMTM7 NCAPD3 PRPF39 SAPCD1 HERC2P2 MS4A7 EEF1A1 SERHL TYR BCS1L KCTD5 ASCC1 MSR1 IKZF1 FAM90A12 RTP4 FAM3B HAUS8 DPF2 TMEM209 PSAP SLC22A25 GRAMD2A DND1P1
ABCD4 KLRA1P LOC728175 ZNF34 ZCCHC18 KRT32 PCBP3 FTSJ1 HARS2 CLUL1 CFAP298 ALDH3B1 CATSPERE SMAD9 FLNB SPG21 ATXN7 GAFA1 TP53TG3 HORMAD1 FAAH IFI30 TMEM168 CRNN RAD51B
RAPGEF6 IL15 ZNF263 IL22RA2 CXorf38 FAM110A KLHL27 NEDD1 ITGBL1 CAV2 MON2 RBM39 ASPG ZNF211 ALOX5AP C1QA DUS4L CFAP43 RGS22 UVSSA TRIP13 OR13H1 RPL23AP82 TRAM1L1 PLEK
HRC VSIG4 GLI4 MST1 GOLT1A CIRBP POTEI MTHFD1L H3-3B SEMA6A ACP6 PLEKHG4 CCDC117 SETD4 MTCL2 MPPE1 TRAPPC2L SIRPD COPZ1 ZNF295-AS1 MTERF2 JMJD7-PLA2G4B ZNF260 BCL2L11 GPX7
CHD4 ENG SLC25A28 ZNF337 EEF1A1P24 NUP107 TIPE2 SNHG11 TTLL4 AIF1 SP100 SART3 ELMOD3 PROCR DHRS4 SLC71A2 ERICH4 LOC150776 CLIC1 TFG XPNPEP1 ZNF484 HLA-DQA1 UGDH EWSR1
BRAT1 SDS NSMCE4A MAN2B1 PRRG4 ZBTB39 SEC14L4 ECSCR IQCF2 SEPHS1 ZNF611 TLR1 INTS9 CPQ RCC1L LINC00597 SSUH2 OR7E91P CROCCP2 RHOT2 KRCC1 MANBA CR1 EIF3C OR8B12
CCDC163 PIK3R6 TIE1 SBDS RPL10 ALG8 S100PBP SLC15A3 TNFAIP3 PREB TRIM27 LY86 CD247 LOC441204 CPB1 GSTA3 TMEM41A ZDHHC15 SNRPGP15 FBXL13 CPT1B WEE2-AS1 DNAJC17 CPS1 LGALS9C
NOTCH3 PDCD4-AS1 PARPBP DOCK8 CXCL17 RBIS METAP2 FGL2 CPNE2 FOLR2 C3orf62 OR5K3 PLOD1 USP15 LIG1 PHIP TAS2R13 CRIPAK TBX6 PLSCR1 CLK3 BTG2 CLEC4A HPS3 PRPSAP2
DCAF13P3 SRP54 ARID4B TAF6L HLA-DOA HACD4 LST1 SWSAP1 DXO XRN2 KATNA1 SLC15A4 HLA-DPB2 EIF4ENIF1 DHX58 CASP1 CIDEB VASP PBLD LINC00921 GIMAP8 DERL1 C1QTNF3 IGF2R UBA7
NPAT CHIA NSMCE1 PHF1 LAMA5 HK2 XBP1 DICER1 HLA-E HFM1 RFC1 GRM6 NALCN LINC00671 L3MBTL1
